# ATOH7 (atonal bHLH transcription factor 7)

Organism: Homo sapiens
Source: ChEA3, Enrichr query co-occurrence library
Content: the 300 genes that most often appear with the factor in gene lists submitted for enrichment analysis

Co-occurring genes (297):
CACNA1A, NPPC, HHAT, NR4A2, NEUROD1, NCOA3, TINAGL1, BHLHE40, EGR2, HOOK1, FOS, FZD9, LPAR1, HOOK2, CXCR4, RASD1, LHFPL3, DDIT4, NNAT, BHLHE22, LGALSL, AURKB, CADPS2, KCNMA1, SERPINB8,
ID3, MRTFA, KIRREL3, EGR1, BDNF, PCDH8, GRIN2A, DUSP6, TRIM9, RGS16, CHD6, CDH19, ESRRG, GNG4, GAP43, PLPPR3, IGFBP5, CXCL10, PAX6, SGIP1, ADRA2A, PKN1, SMIM29, LHX4, BCL11A,
NAV2, ENC1, PTP4A3, KCNC1, PPM1E, CCN2, MYB, DDR2, RHBDL3, DUSP5, NR4A1, RGS8, EBF3, GPM6A, DUSP12, DLEC1, PCSK1, ATF3, HES5, CPAMD8, SLC6A2, PTGS2, EPHX1, LGALS12, EFNA2,
ATP2B4, SLC1A2, ID1, TXNIP, NEUROD6, ASCL1, CDHR1, POLR2D, GAD2, CA4, KCTD12, S100G, GRIA4, KCNF1, PROX1, KCNB1, ADGRL3, SCN3B, RPH3A, ANK1, MYCN, RORC, CCN1, DAB1, PLXNC1,
LRRN3, MECOM, KLF4, ASCL2, DACT1, CELSR1, GATD3, NEURL1, KCNH1, NEGR1, NPTX2, TENM4, ADCY1, GFAP, RTN4RL2, INSM1, TAC1, GADD45A, NR2F2, SLIT3, TMEM158, OLIG3, CHGA, SLC8A1, CALB1,
FOSB, EPHA4, PRNP, ST6GALNAC5, MELTF, PXDN, CREB5, EPAS1, C1QTNF1, OLFM1, TRAF3, CCND2, IGSF11, SST, OLIG1, FMO4, DPYSL2, HTR1A, GNG2, LRFN2, RPRM, KCNA1, PLAGL1, PRDM1, SEZ6,
OSER1, SCN8A, SMAD7, CYP26A1, DLX2, RAB3B, NCAM1, RGS9BP, SYT4, SYT7, PLXNA2, RFX4, SOX4, GDF10, B3GALT2, CNTN2, SGK1, IGFBP3, NTRK2, KIF26B, FZD7, SLC7A11, BCL11B, EDN1, NEFM,
INHBB, SNAP25, SOX6, TMEM200A, ALCAM, NFASC, SEMA6D, NTNG2, ELAVL2, NR4A3, LRRTM3, SLC26A4, KLF10, NOL3, ONECUT2, ETV5, TNFRSF11A, HES6, CPA4, LOXL2, CELSR2, NFIA, ADM, PCDHB16, DNPEP,
GADD45B, RXRG, CLDN11, MPP2, SYT1, PITRM1, PTPRR, PLXNA1, PPP1R1A, LRRN2, MOCOS, ATP8A1, UCHL1, MLF2, SLC17A6, CDK5R1, CACNA1G, SSTR2, ISL1, FEZF2, KCNQ5, COLEC11, SLC27A2, SLC12A5, NAPSA,
FABP7, RGS18, CAMK1G, JUN, RELN, TDO2, SOX11, TGFB2, TSPAN9, DLL3, FGFR1, TRHDE, NOG, ID4, ZIC2, PCP4, TMEFF2, VIM, SULF2, NEUROG2, CRYM, ONECUT1, EGLN3, KIF21B, TBR1,
HAPLN4, ZIC1, CCK, CHST3, SLURP1, RNF182, DACH1, THRB, IGFBP2, KLHDC8A, LMO4, VSIG2, ALPL, LMO1, CTNNA3, SPOCK2, FADS1, EDNRB, RORB, CDK5R2, MAFB, SNCA, OPCML, ETV1, SMOC1,
INSM2, HAPLN1, ARL4C, CNIH2, SLC17A7, CNIH3, KIF5C, GJD2, TSPAN2, KIT, TRPM2, DGKB, ID2, LRRC10B, INA, CACNA1E, FHL2, HSPB1, MGLL, SYN2, TUBB3, NR2E1
